Gene set: inner CP in ventromedial extrastriate cortex
Species: Homo sapiens
Database: Harmonizome dataset Allen Brain Atlas Prenatal Human Brain Tissue Gene Expression Profiles
Set type: tissue
Association: gene-tissue associations by differential expression of gene across tissues
Measurement: gene expression by microarray

High expression (1237):
OR11H6, SLC17A4, CIMAP1A, CEP85, SLC35G4, AFTPH, MOGS, MOSMO, MEF2D, ZNF775, SYS1, CALM1, IYD, TRIQK, ZNF142, GMEB2, XAB2, P2RX2, SSBP3, POU2AF2, ARIH2, BAIAP2-DT, FHIP1B, COPG2, IER5,
PCDHB18P, B3GNT4, DISP2, PPID, HSPB6, FOXC2, LINC01191, CYP2C8, DISP1, GDF9, LOC100129321, FRMD3, MIR205HG, FOXN1, CYRIA, PCAT4, ZNF197, GLIS2, REG3G, PAN2, DLG5, SEC14L5, KCTD19, ADARB2-AS1, LINC00608,
SDHAP1, RUNX1T1, MYO9A, KBTBD4, AQP8, KRTAP9-8, LOC100130093, KLF7, ZNF263, GHRHR, OR1S2, SERBP1, BCAP29, CNNM3, ZNF74, PEX10, SIK1, MYOD1, RSPH6A, B4GALT3, ARHGAP32, KIAA0513, VRK2, SCFD2, DEPDC5,
EML1, ALOXE3, KAT5, KRTAP10-3, CLCNKA, ERCC6, WFDC10A, MYRF-AS1, SSBP2, CSHL1, ZNF446, SOFU1, HRH2, FEZ1, ZNHIT2, PAK4, TMEM150B, EFTUD2, FAM47C, INKA1, OR10H5, UBL4A, IKBKG, PHLPP2, ZFP64,
PRM3, C1orf210, ASB4, PTDSS1, HOXC11, NPR2, NDRG3, ALG12, MGLL, RND1, NEU1, MIEF2, SEC31A, AFMID, TEC, NEIL1, ST7, HNRNPKP3, TUBGCP6, LRRK1, GBA1, GJA10, DOLK, ATAD3C, RRN3P1,
OXA1L, FAM124A, CTBP1-DT, KIRREL3-AS3, SLC4A1AP, N4BP3, GBA1LP, FOXN3-AS2, NPC1, NAAA, ZMIZ1, LY6E, TCOF1, KSR1, CCSAP, CRY2, TMPRSS13, VPS11, SLC17A9, KLHL32, ASAH1, VENTX, EDC4, POU5F2, WT1-AS,
MED26, LINC00482, BHLHE23, MAP2K7, DAPK3, AARS1, HOXB-AS3, MAGEE2, ABHD6, OR52R1, TDRKH, HIVEP3, PCDHGC5, DPRX, CRELD1, SLC41A3, LOC390760, LDAF1, NFX1, RPUSD2, DHX35, LOC256374, TEX44, CAMK4, JADE1,
NOP56P2, WDR25, LOC644794, OR14A16, MUC12, LCN15, RNF113B, SNX15, LOC400590, SLC5A10, LMOD2, TTC36, MRPS27, SLC35A3, MAFG-AS1, LOC439951, C7orf25, LBX2-AS1, ZNF570, CCT3, CTC1, NMRAL1, ZNF57, CSKMT, ZNF467,
CIAPIN1, AAR2, PTGES2-DT, TNFSF14, NLRP2, UCA1, NCOA5, ADAT1, INHBE, OR2B11, ARMC7, MTMR3, SERPINB4, COL27A1, LY6D, RGS6, RANBP17, SHISA6, INTS7, NFKBID, LOC100132319, F9, NPRL2, CHST15, IER5L,
TNPO3, LGALSL, SIGIRR, RAB1B, SCGB1C1, POLR3C, NLRP9, RPL15, NTN3, COG5, LOC100418883, ACTN3, LINC02908, DGKQ, ADAMTSL5, TMEM50A, DEFB123, LYPD2, ZNF229, KLK14, PRG3, LRRC4B, MBD1, OPRD1, TSG101,
HAGLR, GIPR, OCA2, ARMS2, HIVEP2, HGD, PCK2, LINC02870, PANX3, OR10A5, LY6G6F, NLRP11, TSNARE1, NEK8, LRRC61, QTRT1, TCP1P3, PGS1, SIRAL1, CNNM1, CNR2, FLJ38576, ZNF211, RPL4, RPL5,
TRIB1, DND1, LOC401480, FLJ38379, WDR74, USP9X, CEBPE, KRTAP4-3, RAB3D, NPEPPS, LINC00319, FAHD1, PGLYRP1, NCOA4, PCSK9, MRPL10, CD1C, TSKU, ATP1A3, ASB10, ZNF341, ZNF621, ACTBL2, AQP4-AS1, ETV6,
EPB41L3, DLG3, FAM221B, TRAP1, NOVA2, XPO5, NAGPA, DOC2GP, ZP2, DAP3, ANAPC7, LINC02907, NELL2, TJP3, PDE6G, PXMP4, TRAPPC12, VTA1, BCAS3, LRG1, RPL9, ZNF814, CXCR3, PPP1R15B, EEF1A1,
PGBD3, KRTAP9-4, FLJ23867, IARS1, KLF8, PPRC1, AP5Z1, SPACA1, DNAH1, TUBAL3, TXNDC11, CYTIP, PI3, SLC26A4-AS1, ASTL, SPIN2B, GRM2, TSACC, SNUPN, LINC00474, EPRS1, SRP14P1, DOK7, PIWIL3, LRRC20,
BCAR4, LOC100128364, KBTBD11, TMPPE, RPUSD1, KIAA1614, GNB1L, CSN3, NPR1, DIMT1, KRT6C, GPR12, MMEL1, THADA, KMT5C, BAIAP2, HOXB7, CDK18, ZNRF2, C9orf43, NFS1, OR5V1, ZNF667, WDR70, LPL,
L2HGDH, SHISA9, TXK, GAL3ST4, MYCBPAP, INTS4, PSG9, MCAT, GRM3, SLC23A3, SF3B3, SLC17A7, ADM2, LOC340085, ARHGAP1, NUP88, PRB3, MRPS7, HR, TMEM80, FLJ13744, TRIM62, CKAP5, VPS33A, ATP6V1E2,
UTP25, ACTG1P4, TSHZ3, DRD1, ZBTB24, B3GALT2, SPIN2A, PVT1, TBCCD1, MCOLN1, ZNF574, DKFZP586I1420, PINX1, REN, GAS2L1P2, KRTAP10-2, LEO1, GJB3, LYPLA2, UIMC1, PRCD, ASB16, VIPAS39, E4F1, PIP5K1A,
PTGES, SETDB1, NRAP, KLF14, ZNF343, ZNF324, CTRB2, LOC440180, SOX18, LINC00475, INTS4P1, RHOB, PSORS1C1, SLC25A32, UGT2A3, SBK2, NPAS2, SIGLEC15, OR9G9, LRWD1, SCD5, SCGB2A2, KCNG4, DEDD2, SLC10A3,
CD300LB, PAX1, KIF21B, TAPBPL, SLC8A3, TPTEP1, CRK, LOC100132644, FKBP8, P2RY11, GTPBP3, OR4C15, FAM219A, APOL5, MSL1, TXNIP, DHDDS, SPRR2E, EIF3D, LOC100287704, SLN, ANAPC5, BBS12, CDH3, C2orf42,
RRP1, RAB23, PIK3C2B, SLC9A3, DOK3, DMAP1, TMEM150C, TTC9C, NYAP1, IFFO1, ARMH3, CACFD1, B4GALT7, COPG1, MOGAT3, MLX, DHX30, HOXB6, SEPTIN4, ZNF687, RAET1K, SPEM2, BACE2, SLC66A1, HMX1,
CACNA1A, GJB1, CYB561D2, KRTAP4-1, PRPF6, BBC3, FLJ40712, CAMKV, B3GNT2, SLC34A2, KISS1, ARMH4, OSBPL6, TPSD1, TTTY7, MIOX, FANCE, AFF3, ECHDC3, FHL2, MUC5AC, PRPSAP2, DNAJA3, MYCN, PRSS50,
NOP2, ELMO2, LOC392352, PRSS58, BCL7A, CYTH2, LOC389199, AMH, GATB, CACTIN, CLCF1, LOC554207, GMNC, AP4B1, FPR2, APC2, NLE1, MYL4, IL17RD, LGALS8, MED29, TIGAR, NBPF7P, SH3GL2, FEZF2,
CDC42EP5, LRRC74BNL, PHF12, CAMK2G, KIRREL1, ARHGAP27, KRTAP10-1, ITGB6, ATG13, PGD, HACD2, DUSP8P1, APBA3, RBM45, ATXN10, PPARG, EHMT1, C11orf40, ZNF16, SPOP, TAP2, MYBPH, GNAO1, MTFMT, CYP2W1,
KLHL14, NEU3, LCN1, FBXO6, SUGP2, KRABD3, PLD6, UTS2R, ANKRD33B, LOC100133920, ADCY5, MEGF11, TUBGCP2, DPY19L3, SLC13A2, NUP85, MICAL2, KLHL29, MAP4K1, PPP1R10, ZFR2, WDPCP, PTPRU, ACP7, GAA,
CENPBD1P, MAPKBP1, SGK1, GTPBP2, WARS1, SEMA4B, FAM131B, TMEM239, FBXW12, FLJ21408, SPANXN2, PTGR2, SPATA2L, SLC38A2, TMEM69, RPL14, SH3RF2, SQSTM1, FAM157A, KRTAP4-12, PRDM4, LOC393078, GH2, CCDC70, PNMA1,
NBEAL2, MEAK7, KLK6, TMEM240, PIK3IP1, PATE3, EXOSC5, LIG3, KLHDC7A, CLK2P1, HOXA6, HERC3, OTUD7A, TEKT2, TRPC4AP, HMGCS2, SLAMF7, SPNS1, DDX23, COQ3, TMEM186, CHMP7, ZNF622, ZNF793, PA2G4,
CALM2, MAMSTR, CRLF3, POP1, AKR1A1, DGAT1, QDPR, MYL2, SLC25A2, NIPA1, TLX1, SOWAHB, SULT1C3, OR9G4, IAH1, UCN3, MMS19, LHX3, OR2A2, PKD1P1, TMEM51-AS1, TRAPPC11, NMT2, FRG2C, NUDT8,
LINC01556, TMEM278, SEC24C, LDB2, MYO1E, LOC157562, CACNA1I, LOC100129104, ABCF2, ADAD2, PFAS, FOXI3, KLHL33, SLC36A3, ELP3, CNFN, METAP1, QARS, PIERCE2, GPR22, NR2C2AP, ACTRT1, USF1, INTS10, IL12RB2,
ZNF354B, LINC00205, PAX8-AS1, GFRA3, ICOSLG, PRUNE1, IGFBP2, WDR33, FAM153B, SSU72P1, POR, BICRA, CRB3, DAP, WBP1L, EPOR, MAGEB4, ACKR5, CD1D, ACTN2, ADPRS, HARS2, NPTX1, ATXN1L, LINC00671,
NOA1, MLH3, MINK1, GPATCH3, NANOGP1, TIGD2, CSNK1A1L, ZNF154, RNF166, SCP2D1-AS1, PLLP, ZNF30, KHDRBS3, TNNT2, NIN, EPHA2, SYN2, OR5T3, PER1, TSPAN14, SLC25A47, OR8H2, ISX, FLJ30901, ING2,
SH3BP2, ZNF839, FGF8, SLC71A3P, SPATA31G1, EIF3IP1, AHR, NOP9, TBC1D10B, SWT1, OR4D2, RASL10A, KHK, TPSAB1, EOLA1-DT, KLRK1, MAFA, MYO5BP2, TUBB2B, DPH2, ARMC6, ZAR1, VPS26B, MTO1, BLTP2,
MON1B, EBPL, ZNF746, ALOX12P2, TWF2, R3HDM2, FARSB, PPP3CA-DT, SORCS1, EXD2, SLC22A12, MAD2L1BP, TAS2R40, CRAMP1, SCAF4, SPPL3, RPS16, MIP, DUSP29, LINC02875, ARIH2OS, HIPK2, LRRC8E, CORO1A, NBPF4,
EVX1, ST3GAL1, RNF31, SLIT1, TRPM5, EPN1, ABCA2, SRP68, SFXN3, ADTRP, LCE6A, KRT15, BCL11A, KISS1R, JAG2, WDR82, RTN4R, OR2S2, STX19, GRIK3, RAP1GAP2, B4GALNT1, TNFAIP1, NOB1, OLMALINC,
FAM187B, SPANXN5, VENTXP1, NKAPL, POLR2J2, GET4, TBKBP1, MYO1D, CHPF2, MYLIP, LOC148709, GIT1, SLC25A29, MTG2, CLCN2, IQCF3, CR2, VMA12, REG3A, CC2D1B, CHST11, RNF168, HCG27, GMEB1, MICU1,
AXIN1, ZNF835, SIGLEC7, TTC24, ELMOD3, EEF1A1P32, PLG, MMAA, TTC5, IRS2, R3HCC1L, RPL10, DIP2A, CELSR3, SOAT2, EIF4BP3, CCT8L2, MTHFD1L, ZNF689, EFCAB5, DYNC2I1, CDR2, USP6NL, TBC1D3P5, RMC1,
PLA2G4E, SERPINB7, ADCY1, SAC3D1, TMPRSS3, CDIPT, ALAS1, PPM1F, NUTM2F, MRPL44, L1CAM, ZNF460, ACKR4, GJA9, NMRK1, DUS2, GART, CCDC78, CHCHD4, AACS, MAGEA12, SMG8, GUCA2A, MYO5B, GPR119,
AAMP, GTF2H4, HMX3, CD274, IL17C, GNB5, SLC18A2, SH2D7, SAFB, CCR2, CDR1, ALDH3B2, PCDHGB7, EIF6, OR8G1, EIF2B5, TIGD5, ATIC, MRPL45, PPIEL, ARFGAP2, CLK2, OR14I1, POTEE, SRGAP2C,
CTBP2P5, PKNOX1, MUC20, CYP4F2, ZFPM1, GRB7, MOSPD1, CASKIN1, SUFU, PABPC1P2, NIT1, WNT7B, NCOA6, PARD6G, PHOX2A, SLC35F2, TMEM201, FLJ45079, ACLY, LOC388849, HS3ST2, EVPL, MYADML, CBX7, AJM1,
TP53BP1, NXF3, ACAD8, SKIDA1, LMBR1L, KRTAP12-1, KDM1A, FBRS, TSPAN18, RBMXL1, RAE1, OR7D2, SLC6A5, USP9Y, PTGIR, SLC26A4, RMND5A, ZNF773, WDR97, TMEM63B, CHRND, RUVBL1, YY2, FLJ34521, CNNM2,
KCNJ4, DACT1, SPDYE2B, FOXR1, NXF1, ANKRD39, HELQ, CLEC12A, ALDH3B1, TEX55, GPR37L1, ARPIN, OR2AE1, LYRM1, HOXD8, DPP4, LOC642661, LRRC15, SSX3, NKAIN1, ST7L, BHLHA15, CLPSL1, VMP1, RRN3P3,
PPEF1, NCAM1, USPL1, ARFGAP3, FOXJ3, LOC387820, EIPR1, DALRD3, PTPN22, BRDT, SOX5, PBX1, MUC2, DISC1, TBC1D8, ZMIZ2, MAGEA8, CLASP1, PLBD2, XRCC6P5, ISM2, DNAL4, RTEL1, PPBPP1, RNASE13,
TMEM132A, TBC1D27P, LOC401131, NECAB1, SUPT20HL1, SRGAP3, PP14571, KBTBD13, KYAT1, ST6GAL1, APBB3, FRG2, INPP5B, HSPG2, PLCL2, KRTAP9-2, TSPO, OR5D16, ISG20L2, PCSK4, CLTCL1, DYNLL1, CRYM, ZNF589, OR7G2,
SIRT4, TRIM60, RPS4X, PDCD1, CPN2, CDC73, GZMB, S100A5, MRPL40, ACTR1A, SP9, PCSK7, AVPR2, CCDC69, EIF3B, IDH3B, SEPHS2, SESTD1, IVL, SERHL, IL2RB, ATP2B3, SRF, SPPL2B, CAP1,
SAV1, ZFP41, LY9, ENTPD2, DBP, NR5A2, PWP1, CAMKK2, NKX6-3, NKAPD1, ZACN, CCDC146, MUC4, IREB2, KCNG1, DYRK1A, NELFA, AMBRA1, PRICKLE3, ANO9, KLHDC2, TIAM2, MUSK, SIX5, OR4F21,
TNS4, RNF207, C11orf16, TRA2A, TSEN54, ELANE, ZNF671, LOC284412, ZDHHC22, FOXE3, ZFYVE9, LMAN1L, NMUR2, FUBP1, KRTAP6-2, SSU72L6, TUT1, OR11H12, LRRC63, NOL11, UBE2G1, SPAM1, OSTN, ABCC11, MAFF,
HDGFL1, BICDL2, PCP2, ZNF648, TRIM16, C2CD3, CABP4, ZNF529, PCDHGB5, PICALM, PAK5, PEX5, ARHGAP15, MBLAC1, TNR, MEGF9, TRIM72, PDP1, CIDEA, TEX10, ACSBG2, ARTN, SPSB3, RAPGEF1, TBCC,
RBBP8NL, IGFN1, PRR13P3, MXD1, MIRLET7BHG, WHR1, SMARCD2, SBNO2, KDM5B, AZU1, TOMM20, TMLHE, CCDC120, ATF4, SERPINB13, TEX11, CCT4, ZNF519, LCE4A, ARHGEF38, KRTAP12-3, KPNA6, KLK3, CATSPER4, LINC00315,
RANBP3, ZNF548, XPR1, CAMTA2, EPB41L4A, LOC100288233, ZNF34, FCER2, NOP14-AS1, KRTAP5-7, OR51B5, EIF2B1, INHBA, THAP11, P2RY10, TNF, RTCA, UTY, SLC27A1, OR4F3, ATP6V1B2, INTS1, GAPDHS, INTS15, ZNF836,
JPH2, KTI12, KIAA1586, NKX2-8, PDK2, SERHL2, KDM2B, OPN4, DEFB130A, MCPH1, LPA, SARS1, DCST1, UCKL1, TRAFD1, CTRC, FAM25A, SAP30BP, OR13C4, LCE1E, GPR152, C11orf96, COQ6, IFNGR2, XRN2,
TMEM121, RUFY4, METTL3, MRPS34, FAM178B, DDX28, LOC284912, RLN3, B3GAT1, GTF2F1, MOS, ABCC10

Low expression (373):
DCAF12L2, PALLD, LITAF, ZNF608, MIMS2, RANGRF, CHKA, COX14, FOXN3-AS1, FKRP, ROM1, RBM43, TGDS, EEIG1, SLC25A37, ATF7IP2, TRAM2-AS1, HDDC2, LOXL1, MT1M, TMTC2, PRXL2C, TXNRD3, NDUFS5, CEP70,
NR3C2, CD59, NDUFB3, PHYH, NMNAT1, GLDC, CMC4, KCNQ1, SERTAD4-AS1, HAPLN1, SLC16A6, BEND7, COQ5, DUSP16, LAMC1, TMEM45A, SOX9-AS1, EMILIN2, IMPACT, SLC16A12, WLS, N4BP2, AJUBA, ZBED1, DNAH14,
MMAB, SPRY1, ISG15, ITGAE, LOC100129455, CBR3, EML2, CHRAC1, MEIS3P1, ONECUT2, SELENBP1, INPP4B, CALB2, SLC16A6P1, WHAMMP3, GCDH, DNAJC4, CCDC160, PRAG1, LURAP1L, NR2C1, GKAP1, ODF2, LRRN1, MIR99AHG,
TFCP2, GXYLT1, KLF15, DDAH1, MRPS18A, CRYL1, IGDCC4, NRARP, CARINH, PLCH1, NDUFAF8, EGR1, NOL10, LMO1, SMA4, TEX9, SPG11, RNF146, SGSH, ABCB10, SPTSSA, VEGFB, KRT17P5, CFAP300, NMU,
MYBL1, ARFIP1, CAB39L, COL5A2, CEMIP, AGFG2, MDK, TIGD4, PIR, FBN2, TPST1, LDLR, SLC4A4, PALS1, VASP, DERA, PSKH1, ICAM3, TEP1, PCDH20, VGLL3, CKS1B, SPON1, LOC100130691, SUGT1P4-STRA6LP-CCDC180,
SAMD13, FAT1, CHEK2P2, SDSL, CKS1BP6, TMEM220, ARHGEF26, RLN2, AOPEP, ANKRD9, ZNF267, TADA2A, DZIP1, LOC344593, TPD52L1, MT1E, CD58, ACY1, C2orf92, MMGT1, MYLK, NNAT, NOTCH4, MYO1B, AXL,
CHST9, VAV3, IGSF11, ANXA5, LRP4, RPS26, TAPT1-AS1, LGALS3, COX11, PLP1, TXN, ARL15, RDH10, ARSD, ACTN1, DUT, SIDT1, VTI1A, TRAF3IP2-AS1, LOC124685, NAA16, PPP1R1C, ARAP2, TAP1, SLC18B1,
ME1, BCL7C, CMTM1, FKBP9, DTNA, ALDH7A1, SHE, COX4I1, LINC-PINT, SETD9, ZBTB20, TCEA1, ARL4C, NMI, DNAJC3, SLIT2, CKAP2, SOX3, TNFRSF10B, PCLAF, IRAG1, FLVCR1-DT, HBG1, METTL25, CPD,
CCDC152, PIDD1, COL11A1, TRPS1, PLSCR1, DBI, FGF2, KCNE5, HBA2, SLC38A6, NAGA, MAP7D3, SYCE1L, WEE2-AS1, C1QTNF3, TRIM41, SCN11A, CYP7B1, KRT10, BMP6, SNCAIP, RLN1, METTL21A, RACGAP1, RSRC1,
FXN, CDC14B, MRPL35, SLC39A10, FIGNL2, TSN, CMC1, CCDC150, GNG12, MOCS1, USP40, EEF1E1, KIF11, BCHE, FAM91A1, HBM, PBK, GUSBP11, DNAJC21, PKD2, RTL5, FBLN5, ACOT13, CMKLR1, ARL4A,
SNX2, CLEC2B, SEM1, SERTAD1, VRK3, ANKS6, NES, YES1, GINM1, SLC1A2, FYCO1, FBXO5, MACF1, ATP5PF, KLRC2, TYMSOS, DRC8, GPC5, UGGT2, ISG20, ANP32E, SOX1, FZD8, EEPD1, UHMK1,
RNASE4, ZCCHC10, CENPN, RCN1, CCDC6, NSUN7, ZSWIM7, POC1B, NUF2, GAB1, CMTM3, HFM1, TMEM255A, HHAT, SEPHS1, SRI, KIF1B, INVS, LOC150519, LPAR1, LOC283683, KIF18A, BTN3A2, STK33, ROBO1,
ACAP2, FAF2, LRRC10B, GPATCH11, FGF14-AS2, GLDN, MYO6, LDLRAD3, ADARB2, RPP38-DT, LILRP2, P4HA1, LRIG3, RFTN1, PAM, CRACDL, CFH, JKAMP, ITSN2, EYA2, SPMIP2, DNAL1, HGSNAT, HPGD, CDH4,
MID1IP1, IL11RA, DRAM1, LPAR4, HYOU1, HRK, ERBIN, CCDC18, E2F1, ANXA6, CCDC9B, INPPL1, GEM, TUSC2, CENPM, PIN4, SGO1, MAP3K5, MALAT1, RWDD1, RNF141, IFT25, LAMP5, CCDC25, PLEKHH3,
MBOAT1, CCDC88C, HBB, S100A6, COL1A2, MGARP, TNFRSF19, SPTLC3, PCOLCE2, PCDH18, WNT5A, EMP1, DELE1, CIT, HLCS, PARP8, FBXO3, CLYBL, SCN8A, RAMP1, SYT17, ITPRID2, GAS2L3
